mucolipidosis III gamma
Xenopus tropicalis, Alliance of Genome Resources disease annotations

A mucolipidosis that is characterized by short stature, skeletal abnormalities, cardiomegaly, and developmental delay and that has material basis in homozygous or compound heterozygous mutation in the GNPTG gene, which encodes the gamma subunit of N-acetylglucosamine-1-phosphotransferase, on chromosome 16p13.

Identifier: DOID:0080678
Synonyms: GNPTG-MUCOLIPIDOSIS; ML IIIC; ML III gamma; mucolipidosis IIIC; mucolipidosis III, complementation group C; mucolipidosis III, Iranian variant form
Parent terms: is a autosomal recessive disease; is a mucolipidosis; is a glycoproteinosis
Evidence codes: IEA electronic annotation

Associated genes (1):
- gnptg (N-acetylglucosamine-1-phosphate transferase subunit gamma): implicated via orthology, IEA based on GNPTG (Hsa)
